Hypohidrosis
Homo sapiens, Harmonizome dataset DisGeNET Gene-Disease Associations

Link: https://www.disgenet.org/browser/0/1/0/C0020620
Set type: disease
Association: gene-disease associations curated from genetic association studies
Measurement: genetic association by data aggregation from genome-wide association and other genetic association studies

Genes (69):
ABCA12, ALOX12B, ALOXE3, ARNT2, ARX, CASK, CEACAM5, CERS3, CKAP4, CLCF1, CLDN10, CLDN3, COG6, COL11A1, COQ2, CRLF1, CST6, CTNS, EDA, EDA2R, EDAR, EDARADD, ELOVL4, ELP1, FAM111B,
FGFR1, GHR, GJB2, GJB6, GLA, HESX1, HEXB, KCTD1, KDF1, KRT14, LIFR, LMNA, LMNB1, MBTPS2, NECTIN1, NFKBIA, NIPAL4, NTRK1, OTX2, PNPLA1, POLA1, PRDM12, PROKR2, RIPK4, ROGDI,
RPE65, SCN9A, SHANK3, SLC13A5, SMARCAD1, SOX10, SOX2, SOX3, ST14, STIM1, STS, TGM1, TP63, TRAF6, TRIP4, UVRAG, WNT10A, ZFHX2, ZMPSTE24
